Organism: Mus musculus
Source: miEAA, miRPathDB GO Biological process mature

microRNAs (6):
- mmu-miR-148a-3p
- mmu-miR-148b-3p
- mmu-miR-152-3p
- mmu-miR-1960
- mmu-miR-378a-3p
- mmu-miR-509-5p

microRNA set: positive regulation of natural killer cell cytokine production
